microRNA set: L-alanine catabolic process, by transamination (GO:0019481)
Species: Homo sapiens
Database: miEAA, GO Annotations indirect mature

microRNAs (55):
- hsa-miR-4649-3p
- hsa-miR-6864-3p
- hsa-miR-1910-3p
- hsa-miR-4514
- hsa-miR-3689a-3p
- hsa-miR-4768-3p
- hsa-miR-4756-5p
- hsa-miR-4722-5p
- hsa-miR-485-5p
- hsa-miR-3689b-3p
- hsa-miR-1827
- hsa-miR-665
- hsa-miR-6735-3p
- hsa-miR-6511a-5p
- hsa-miR-3929
- hsa-miR-6788-5p
- hsa-miR-3689c
- hsa-miR-606
- hsa-miR-335-5p
- hsa-miR-450a-1-3p
- hsa-miR-6893-5p
- hsa-miR-6779-5p
- hsa-miR-30c-1-3p
- hsa-miR-149-3p
- hsa-miR-3913-5p
- hsa-miR-6883-5p
- hsa-miR-6513-5p
- hsa-miR-3162-5p
- hsa-miR-4433a-3p
- hsa-miR-3672
- hsa-miR-6888-5p
- hsa-miR-4728-5p
- hsa-miR-4786-5p
- hsa-miR-6785-5p
- hsa-miR-30c-2-3p
- hsa-miR-940
- hsa-miR-4739
- hsa-miR-7160-5p
- hsa-miR-3122
- hsa-miR-7106-5p
- hsa-miR-6884-5p
- hsa-miR-1273h-5p
- hsa-miR-769-5p
- hsa-miR-6780a-5p
- hsa-miR-1321
- hsa-miR-6089
- hsa-miR-30b-3p
- hsa-miR-887-5p
- hsa-miR-4692
- hsa-miR-6799-5p
- hsa-miR-1288-5p
- hsa-miR-4478
- hsa-miR-6760-5p
- hsa-miR-6808-5p
- hsa-miR-5186
